hsa-miR-4685-3p
Homo sapiens, Harmonizome dataset TargetScan Predicted Nonconserved microRNA Targets

Link: http://www.targetscan.org/cgi-bin/targetscan/vert_70/targetscan.cgi?mirg=hsa-miR-4685-3p
Set type: microRNA
Association: target gene-microRNA associations predicted using nonconserved miRNA seed sequences
Measurement: association by computational motif search

Genes (637):
H1-0, ZNF396, SRP54, ENPP3, DKK2, PTGR3, DNM1L, AP1AR, PITX2, CALHM5, ZNF780B, COL11A1, GDPD2, SNX31, EPHA7, ACSM2B, FGF17, CCR2, EGR1, MOCS2, SPTLC3, CCRL2, BMP2K, KCTD7, TAF1C,
PRAME, CAMK2N1, SDHAF4, SERF2, PNRC1, LTBP1, TRAPPC6B, SORT1, INTS8, POMP, NUDT13, ZNF3, KLHL4, TRHR, MS4A6A, ZNF135, MRPS11, HYAL1, C7orf33, TRIM38, EEF1AKMT3, RGCC, MAP2K6, RP2, FBXO42,
OXNAD1, B3GNT7, ZNF506, DERA, POU2F1, ERICH4, FHOD3, ESRP1, RXRA, FKBP15, DGKB, STK11IP, MATCAP2, SLC27A2, FANCD2, RBM39, TIMCC, CYP2C18, TIE1, TRRAP, PIGF, PRPF3, DUSP3, HEXIM1, XCL1,
POLR3F, UPRT, CARD18, PRF1, MAP1A, ATXN10, DTHD1, INO80, PLEKHG7, SHC1, ATM, ZNF22, SH2D4A, PIGY, PLCB1, GOLGA6C, RAB11A, GOLGA6B, GOLGA6A, INHBA, GRHL2, RAB27B, CASQ1, LANCL1, ADCY3,
DDAH1, BAZ1A, LONRF1, APOA5, HOXA1, RAP2A, MYOM2, CT62, GOLGA6D, DCN, HOXB7, RILPL2, ASB4, SMAGP, PATE4, GPX7, STC2, POLR3GL, SRXN1, NR2E3, CCN1, ACSM2A, ASIC1, WNT2, CLEC7A,
EPHB1, MFAP5, STX5, FAHD2A, LRRC32, NAA40, NEUROG3, KAT5, PRKAG1, TGFBRAP1, BRINP1, CCT5, SETD3, C17orf78, GLYAT, GAN, ZNF16, SLC30A10, SDHA, ATP11B, RAB13, CDC14A, BTAF1, MAPK10, RETSAT,
SIX1, PDZD7, SIGLEC9, PAX3, CCDC68, STOML3, AGO1, EPDR1, KLHL42, CYTH2, BEND7, FCER1G, ADRB1, ZSWIM4, STMN4, BCL2L15, FCRL4, TECPR2, DTX4, RIPK1, FAHD2B, BTBD7, TMLHE, C9, KRT80,
GABBR1, ERO1B, PLAAT3, ELOVL6, CSPG4, SLC2A14, TMEM243, FOXA2, MAP3K5, PTDSS1, SERP1, SLC31A2, TOMM40L, MYOCD, CCR5, TECRL, TGFB3, CHTOP, KLF17, RMND5B, SPMIP8, ZNF71, NEK3, GPR6, SUCO,
CACNA1H, BTNL9, BET1L, KLHL24, MYO15A, SIT1, NSMCE3, CA5B, LMNA, GCH1, VAT1, PTHLH, CHFR, CIAO1, INSM1, CIMIP2B, PFN4, TMEM39A, ZMYM2, TLX2, SAYSD1, ATG9A, PRR34, SLC1A1, TRABD,
NKAPD1, CYP4F3, WNK3, LRRC4, TTC38, IL38, MSC, ENG, NECTIN4, SEZ6, VTA1, IL20RA, ATRX, SHISA2, TLR6, CDK6, ITM2C, WDR48, EMX2, ADGRG6, ICE2, SENP3, PHOSPHO1, AHR, CCDC8,
MEX3A, LRRFIP1, ELAC1, KLHL12, LCT, NFATC1, CBFA2T3, WSCD1, CERS1, CCDC137, DLG3, ASAP3, HOXA13, ALKBH8, CBX1, CTNNBIP1, TRIB3, DSC2, VPS13C, GJC2, SLA, SEMA4C, BTBD16, FLT4, TXNDC15,
SLC30A2, OSBPL10, KLHDC3, KCNJ5-AS1, SLC2A3, NYX, STN1, DDTL, AP4E1, COQ8A, AKAP5, C5, PCDH10, TSN, UACA, SKP1, PHF8, TBC1D26, TFE3, S1PR1, SPATA2, NIPAL3, EPG5, RHAG, PTGES,
TKTL1, KIAA1549L, P4HA3, NRP2, HHAT, MEGF8, DNMT3A, RND1, ICE1, FFAR4, CLDN1, GPR83, CNNM4, LEMD2, DSG1, SLCO1B3, KBTBD12, SPRY3, ZNF517, ZSCAN20, NTRK2, TMPRSS11D, ASRGL1, MELTF, BHLHE41,
FRMD4B, PCDHB7, SRGAP1, LOC100132146, DDX42, SSTR2, HS1BP3, SEPTIN6, WASF2, MYOC, SCN7A, DUSP6, COA5, ACSL3, FLT1, CHCHD4, FCRL6, MAP2K4, TMEM105, XPO7, ARHGAP10, COMT, SPARC, PEBP1, BTNL3,
BSDC1, MTPN, CCDC167, ALDH1A2, SAGE1, INPP5K, CGGBP1, SRD5A3, GTF2H1, DCUN1D2, ANKRD6, SIK3, ZDHHC23, SLC46A3, GALNT13, PIF1, SERPINA10, KCNG3, LOC100130357, PTPRJ, SLC27A6, WDFY2, PLEKHS1, PDLIM5, DUSP21,
KIF1B, DIDO1, TAS2R5, EDEM3, DTD2, ALS2, UNC13D, BBS12, ACSL1, SIM1, PPFIA4, ARPP21, INMT, C6orf132, MAGI3, THBS1, CD27, PIRT, LYN, OTOP2, TMPRSS2, TEX19, ALDOB, RHO, FLAD1,
AARS2, TLDC2, MRTFA, FAP, IL10, ICOS, FCRL5, RBM15, NFIC, GIPC2, TBCEL, BLTP3A, CLRN1, C1orf115, HDX, ODF4, RPS23, TIGD3, ATP11AUN, VNN1, UPF1, LINC02902, FOXD4L4, MAPT, GUCA1B,
MTMR4, MLH3, PMAIP1, PAPLN, HRH2, SLC9A8, GUF1, TOMM5, ZNF185, SPATA6L, ZBTB46, SLC25A27, ZWILCH, TRAF1, PTGER3, ZNF558, LRCH1, L2HGDH, C12orf43, TATDN3, CFAP410, SPPL3, SCARB2, CDC42BPA, CNGA2,
ZNF816-ZNF321P, NCEH1, WDTC1, RAB5C, RECK, ZNF280D, UQCR11, DMC1, KBTBD6, SNAI2, THUMPD1, TMED9, PAGR1, ZDHHC16, EFNA2, FBRS, CD300A, APOBEC4, WT1, ERN1, RPL22L1, SNAPIN, TSPYL6, SON, PDK2,
STIP1, ADRA1D, PPP1R9B, DPH3, PPT1, NUCKS1, RCC1, MAPK11, KLHL21, PCP4L1, ARHGEF37, NPVF, ATRN, ELOVL5, LTBR, RBL2, TIAL1, DIP2C, PRAMEF11, NRK, PRAMEF19, RPGR, LRRC27, PDK4, DEPDC1,
CHD7, PRAMEF4, TBC1D8, ZBTB24, KDM2A, ASB1, ROBO2, PRLR, GFER, PSMF1, FBXL17, CA12, CLEC4A, WAC, HEPH, PRAMEF9, STMN1, TTC19, LRP1, PDRG1, NYAP2, EXOG, KLK2, ARPC1A, MAP7D3,
ZNF10, SPTBN1, ZNF362, TAF2, LOC391003, ADO, CPM, PRAMEF15, BTN2A2, PLAU, DCAF4L1, SCN2A, MYO3B, TENT4A, PRAMEF8, C11orf21, PTGS2, BCAS1, CD28, POM121C, CALCOCO2, IGF2BP1, NDP, TNFRSF12A, PATE3,
MAP2K2, POU3F2, CBR4, BTN1A1, HPCAL4, WSB2, C1orf56, VCAM1, IL27, IPO9, ZNF217, ZNF606, ADGRL1, LPIN2, CELF1, PLEKHA8, IL13RA1, RHOU, MCM9, DHX33, GIMAP1, RASSF2, FCF1, EPCIP, LPCAT2,
FBXW11, VIT, PIK3CD, TRAF2, SLC25A16, MMRN2, TEX101, TRIM65, SMG7, SLC49A4, IFIT2, LINC03042, PNPLA1, PCM1, APLN, ZNF331, SLC39A11, FAM219B, ZFP36, ILDR2, FAM221B, STPG4, SNAP91, HOMER1, OR51E2,
TRPC5OS, PPP3CA, BIRC2, UBR3, SEMA4G, MCL1, ANKRD27, DLG4, PIN4, TNPO1, MRPL42, RNF157, NCSTN, RABGAP1, CATSPERT, RPL36A, GDF10, KIF3A, DYNC1LI2, CCNQ, ASTN1, MRPS27, ERMN, MAP6, SH3RF1,
RPL28, USP46, FADS6, PAQR5, HNRNPUL2, USP53, PELI3, ENDOD1, WRNIP1, SLCO2B1, KIF4A, POM121
